Gene set: regulation of insulin-like growth factor receptor signaling pathway
Species: Homo sapiens
Database: Harmonizome dataset GO Biological Process Annotations 2025
Description: Any process that modulates the frequency, rate or extent of insulin-like growth factor receptor signaling. (Gene Ontology, GO_0043567)
Link: http://amigo.geneontology.org/amigo/term/GO:0043567
Set type: biological process
Association: gene-biological process associations from curated gene annotations
Measurement: association by literature curation

Genes (20):
BMP2 BMP5 CDH15 CILP GH1 GHRH GHRHR IGF1 IGFBP1 IGFBP2 IGFBP3 IGFBP4 IGFBP5 IGFBP6 INPPL1 MYORG NKX3-1 PHIP WNT1 ZFAND2B
